Organism: Homo sapiens
Source: ChEA3 tissue library, upper GI
Content: genes co-expressed with the factor in samples of this tissue

Co-expressed genes (300):
HR, PERP, TP63, BICDL2, TACSTD2, PKP1, SCRIB, ESRP2, AQP3, THEM6, KIFC2, CLDN4, MYH14, KRT19, LIMK2, NECTIN1, C17orf100, ELMO3, DUOXA1, S100A14, LAD1, NHERF1, PLEKHG6, ESRP1, PTK6,
SACK1H, SERPINB5, PLEKHA7, GRB7, MINK1, PPP1R13L, PRRG4, PKP3, GGT6, PARP10, NRARP, ELF3, RAPGEFL1, DUX4L9, GPR87, ATP1A1, CDHR1, CLUH, EPHA2, OASL, SLC34A3, MUC4, NAPRT, SDC1, JAG1,
FGFBP1, CES2, NHSL3, DGKQ, SEMA4B, LYPD3, EVPL, CD9, ZBTB7A, ZNF750, JUP, TRIM29, EPS8L2, PABPC1, ST6GALNAC2, ARHGEF16, RAB25, KRT5, CEP170B, RP11-80H5.5, GIPC1, LLGL2, MMP1, KLRG2, ACSS2,
KCNK1, GALNT3, NDFIP2, MYO1D, CAPN15, SLC4A11, DSP, GJB3, NIBAN2, PRSS8, SFN, UBE2FP1, RP11-443P15.2, EPHA1, ARHGAP27, UGT1A4, PCK2, TRIB3, FOXN1, TMEM238, CTNND1, RAB10, LRATD1, RNPEP, GRHL3,
RP11-5A19.5, AC129492.1, GRHL1, RABL6, DGKZP1, ZNRF2, LMTK3, S100A16, SNRNP70, FAM3D, FZD6, SYPL1, SPINT1, NECTIN4, ARHGEF5, RNF43, KLK4, CDC42BPG, SLC7A1, RP11-807H22.6, YWHAZ, DEF6, HOXA11, MPZL2, GAK,
ESRRA, PTPRF, RP11-141C7.3, RP11-12J10.3, ADGRG1, CKMT1A, TMPRSS4, SLC38A2, CLDN3, CYB561, ERMP1, EVPLL, ARRDC1, ANAPC2, ANXA11, ZBTB7B, CRYBG1, UGT1A3, RP11-314N13.10, BAIAP2, VAV3, REEP4, NOXA1, WARS1, ARHGEF10L,
DUOX1, AC005943.2, CAST, CRYBG2, B4GALT5, RHOV, GRN, ZNF219, FDXR, FUT3, PLCB3, DSC3, NGEF, USP35, CLINT1, ANXA2, RPSAP63, SLK, LLFOS-48D6.2, RELCH, FBXW5, DSC2, ASS1P11, S100A2, LRP10,
ZNF511-PRAP1, DDR1, BAIAP2L1, SLC25A43, PTPN13, RP11-110J1.2, TOR4A, KRT33A, CCDC87, AC093162.5, PLEKHN1, MROH6, CRACR2B, ACTN4, SREBF1, CNOT12, EYA2, GRIN1, SPINT2, BHLHE40, DDX60, GPR75-ASB3, USP43, KLK8, SULT2B1,
CELSR2, EPPK1, NUTM2G, RAB19, ABR, CLTB, FBRS, EFNA2, PRKAG3, CELSR1, TMEM250, GRHL2, TST, HNRNPUL2-BSCL2, CD24, SOWAHA, AMN, LETM1P2, ALG1L8P, SREBF2, TTLL12, MBD2, TEKTIP1, GLTP, SACK1B,
BNC1, GPT, ASS1, PVRIG2P, CWH43, MAPK6, PPL, RP11-343B22.2, INTS1, TRBV29OR9-2, SNX19P2, LMNA, RP11-77K12.1, ERBB2, RASSF7, CHAC1, GRAMD4, SUSD4, ITGB7, PRR15, TJP3, CEACAM6, PROM2, SLPI, ADGRF4,
SERPINB13, ZNF837, PTBP3, DUSP8P2, TUBAL3, CA12, TMED10P2, AGPAT2, TGM1, OR2A13P, FOXD2, RP11-697N18.2, CYP26C1, ALDOA, RP11-1007J8.1, PDLIM1, TTC22, FOXE1, RP11-382N13.3, GP1BA, CAPN1, ANXA1, ABHD17C, EPS8L1, SLC1A5,
RPS3P2, IL1RN, NXPE4, PCSK9, RIPK4, TYSND1, KRT16P4, ARHGEF4, DSG3, AGRN, RUSF1, CBLC, CC2D1A, AJM1, EMX1, NLRX1, ELOA2, ANGPTL8, ATP2C2, CLEC4F, RP5-1061H20.3, SPTBN2, COMTD1, GAL3ST2, IKZF2

Transcription factor: KLF5 (KLF transcription factor 5)
